Disease: IRF6-related condition
Species: Homo sapiens
Database: GenCC gene-disease validity submissions
Identifier: MONDO:1040010

Genes (1):
- IRF6 (interferon regulatory factor 6): definitive (autosomal dominant, Ambry Genetics); definitive (autosomal dominant, ClinGen) PMID:12219090 PMID:12920575
